Kinase: TXK (TXK tyrosine kinase)
Species: Homo sapiens
Database: PTMsigDB
Category: kinase substrate sites from in vitro kinase-to-phosphosite screens

Substrates and sites (36):
- HNRNPA0 (heterogeneous nuclear ribonucleoprotein A0): Y180
- SNRPB2 (small nuclear ribonucleoprotein polypeptide B2): Y10
- DNAJC2 (DnaJ heat shock protein family (Hsp40) member C2): Y90
- NFKB1 (nuclear factor kappa B subunit 1): Y60
- NELFE (negative elongation factor complex member E): Y367
- ATG2B (autophagy related 2B): Y264
- TXK (TXK tyrosine kinase): Y420
- RRM1 (ribonucleotide reductase catalytic subunit M1): Y232
- CDK11B (cyclin dependent kinase 11B): Y449
- PLEC (plectin): Y3225
- GBE1 (1,4-alpha-glucan branching enzyme 1): Y200
- RBM3 (RNA binding motif protein 3): Y118
- G6PD (glucose-6-phosphate dehydrogenase): Y112
- TJAP1 (tight junction associated protein 1): Y277
- EPB41L2 (erythrocyte membrane protein band 4.1 like 2): Y623
- TJP2 (tight junction protein 2): Y483
- CPD (carboxypeptidase D): Y1129
- ARHGAP12 (Rho GTPase activating protein 12): Y243
- MCRIP1 (MAPK regulated corepressor interacting protein 1): Y41
- PARVA (parvin alpha): Y124
- GSTP1 (glutathione S-transferase pi 1): Y64
- ELAVL1 (ELAV like RNA binding protein 1): Y109
- PSMB5 (proteasome 20S subunit beta 5): Y133
- RP9 (RP9 pre-mRNA splicing factor): Y142
- ACBD3 (acyl-CoA binding domain containing 3): Y492
- RPS16 (ribosomal protein S16): Y82
- PRMT1 (protein arginine methyltransferase 1): Y175
- POLR2B (RNA polymerase II subunit B): Y845
- ATP5F1B (ATP synthase F1 subunit beta): Y418
- DPYSL2 (dihydropyrimidinase like 2): Y499
- SAP30BP (SAP30 binding protein): Y149
- ZC3H8 (zinc finger CCCH-type containing 8): Y76
- PXN (paxillin): Y88
- RPL7 (ribosomal protein L7): Y82
- SUGT1 (SGT1 assembly cochaperone of MIS12 kinetochore complex): Y245
- PSMA2 (proteasome 20S subunit alpha 2): Y76
